Gene set: atl1
Organism: Homo sapiens
Source: Harmonizome dataset GeneRIF Biological Term Annotations
Set type: biological term
Association: gene-biological term associations from literature-supported statements describing functions of genes
Measurement: association by literature curation
atlastin GTPase 1. The protein encoded by this gene is a GTPase and a Golgi body transmembrane protein. The encoded protein can form a homotetramer and has been shown to interact with spastin and with mitogen-activated protein kinase kinase kinase kinase 4. This protein may be involved in axonal maintenance as evidenced by the fact that defects in this gene are a cause of spastic paraplegia type 3. Three transcript variants encoding two different isoforms have been found for this gene. [provided by RefSeq, Jul 2008] (NCBI Entrez Gene Database, 51062)

Genes (2):
- ATL1 (atlastin GTPase 1)
- SPAST (spastin)
